LINC00475 (long independently transcribed non-coding RNA 475)
Homo sapiens, LncTarD

Positively regulated targets (1):
- ZCCHC12 (zinc finger CCHC-type containing 12): Papillary thyroid carcinoma, ceRNA(miR-376c-3p), cell proliferation(+);cell migration(+);cell invasion(+); PMID 34950770
